# Innate lymphoid cell, Brain

Organism: Mus musculus
Source: CellMarker 2.0
Tissue: Brain
Condition: normal

Marker genes (1):
- Gata3 (GATA binding protein 3): experiment (PMID 31061494)

Cell Ontology: CL:0001065
Papers: A single-cell atlas of mouse brain macrophages reveals unique transcriptional identities shaped by ontogeny and tissue environment. Nature neuroscience 2019 (PMID 31061494)
